Disease: Distal Myopathy 5
Species: Homo sapiens
Database: Rat Genome Database disease ontology annotations
Description: An autosomal recessive, slowly progressive muscle disorder characterized by adolescent onset of distal muscle weakness and atrophy predominantly affecting the lower limbs. (OMIM)
Identifier: DOID:9006602
Synonyms: ADSS1-RELATED CONDITION; MPD5
Parent terms: is a distal myopathy
Evidence codes: IAGP association of genotype and phenotype

Genes annotated directly (1):
- ADSS1 (adenylosuccinate synthase 1): IAGP from ClinVar; IAGP from OMIM; IAGP from ClinVar PMID:25741868; 1 more
